Organism: Homo sapiens
Source: miEAA, SM2miR mature

microRNAs (83):
- hsa-miR-137-3p
- hsa-miR-3195
- hsa-miR-18b-5p
- hsa-miR-155-5p
- hsa-miR-210-3p
- hsa-miR-31-3p
- hsa-miR-296-5p
- hsa-miR-21-3p
- hsa-miR-92a-3p
- hsa-miR-3648
- hsa-miR-2116-3p
- hsa-miR-486-5p
- hsa-miR-29b-3p
- hsa-miR-150-3p
- hsa-miR-424-5p
- hsa-miR-365a-3p
- hsa-miR-1227-3p
- hsa-miR-4252
- hsa-miR-767-3p
- hsa-miR-101-3p
- hsa-miR-138-5p
- hsa-miR-181b-5p
- hsa-miR-328-3p
- hsa-miR-4284
- hsa-miR-148a-3p
- hsa-miR-1268a
- hsa-miR-181a-5p
- hsa-miR-27b-3p
- hsa-miR-25-3p
- hsa-miR-191-3p
- hsa-miR-18a-5p
- hsa-miR-1207-5p
- hsa-let-7c-5p
- hsa-miR-3663-3p
- hsa-miR-21-5p
- hsa-miR-193a-3p
- hsa-miR-221-3p
- hsa-miR-16-5p
- hsa-miR-188-5p
- hsa-miR-630
- hsa-miR-574-5p
- hsa-let-7d-5p
- hsa-miR-130b-3p
- hsa-miR-939-5p
- hsa-miR-1290
- hsa-miR-128-3p
- hsa-miR-23b-3p
- hsa-miR-1915-3p
- hsa-let-7e-5p
- hsa-miR-15b-5p
- hsa-miR-186-5p
- hsa-miR-30a-5p
- hsa-miR-483-3p
- hsa-miR-135a-5p
- hsa-miR-323a-3p
- hsa-miR-107
- hsa-miR-1225-5p
- hsa-miR-181c-5p
- hsa-miR-590-5p
- hsa-let-7i-5p
- hsa-miR-129-2-3p
- hsa-miR-3127-5p
- hsa-miR-28-5p
- hsa-miR-4281
- hsa-miR-370-3p
- hsa-miR-31-5p
- hsa-miR-550a-3p
- hsa-miR-196b-5p
- hsa-miR-32-5p
- hsa-miR-361-3p
- hsa-miR-151a-3p
- hsa-miR-100-5p
- hsa-miR-3180-5p
- hsa-miR-106b-5p
- hsa-miR-218-5p
- hsa-miR-224-5p
- hsa-miR-98-5p
- hsa-miR-4270
- hsa-miR-664a-3p
- hsa-miR-3651
- hsa-miR-3665
- hsa-miR-125b-5p
- hsa-miR-193b-3p

microRNA set: Ginsenoside Rh2
